Organism: Mus musculus
Source: Enrichr library MGI Mammalian Phenotype Level 4 2024
Set type: genes associated with a phenotype
Resource: http://www.informatics.jax.org/

Genes (9):
a, Ace2, Eda, Elovl3, Mc1r, Mitf, Oca2, Pomc, Sox2

Gene set: Yellow Coat Color MP:0003136
